# lens morphogenesis in camera-type eye (GO:0002089)

Organism: Rattus norvegicus
Source: miEAA, GO Annotations indirect mature

microRNAs (2):
- rno-miR-200a-3p
- rno-miR-21-5p
